Kinase: DDR2 (discoidin domain receptor tyrosine kinase 2)
Species: Homo sapiens
Database: PTMsigDB
Category: kinase substrate sites from in vitro kinase-to-phosphosite screens

Substrates and sites (43):
- ANXA2 (annexin A2): Y30; Y316
- CDC123 (cell division cycle 123): Y301
- CLINT1 (clathrin interactor 1): Y159
- CSNK2A2 (casein kinase 2 alpha 2): Y13
- CTH (cystathionine gamma-lyase): Y60
- DDR2 (discoidin domain receptor tyrosine kinase 2): Y481; Y736; Y740
- DNAJC7 (DnaJ heat shock protein family (Hsp40) member C7): Y50
- DSTN (destrin, actin depolymerizing factor): Y82
- EIF4A3 (eukaryotic translation initiation factor 4A3): Y155
- EPHB1 (EPH receptor B1): Y155; Y161
- EPHB2 (EPH receptor B2): Y602
- ERI1 (exoribonuclease 1): Y66
- ESYT1 (extended synaptotagmin 1): Y822
- GARS1 (glycyl-tRNA synthetase 1): Y453
- GYG1 (glycogenin 1): Y315
- HDLBP (high density lipoprotein binding protein): Y437
- HNRNPM (heterogeneous nuclear ribonucleoprotein M): Y64
- HNRNPR (heterogeneous nuclear ribonucleoprotein R): Y431
- HNRNPUL2 (heterogeneous nuclear ribonucleoprotein U like 2): Y215
- HSP90B1 (heat shock protein 90 beta family member 1): Y677
- KIF11 (kinesin family member 11): Y934
- LPP (LIM domain containing preferred translocation partner in lipoma): Y296; Y297
- PABPC1 (poly(A) binding protein cytoplasmic 1): Y291; Y297
- PARD3 (par-3 family cell polarity regulator): Y1043
- PDXK (pyridoxal kinase): Y6
- PHACTR4 (phosphatase and actin regulator 4): Y631
- PRKDC (protein kinase, DNA-activated, catalytic subunit): Y4046
- PSMB5 (proteasome 20S subunit beta 5): Y133
- PTPN1 (protein tyrosine phosphatase non-receptor type 1): Y46
- PTPN11 (protein tyrosine phosphatase non-receptor type 11): Y62
- RNPS1 (RNA binding protein with serine rich domain 1): Y168
- SARS2 (seryl-tRNA synthetase 2, mitochondrial): Y52
- SCAMP3 (secretory carrier membrane protein 3): Y35
- SCRIB (scribble planar cell polarity protein): Y1360
- SEC16A (SEC16 homolog A, endoplasmic reticulum export factor): Y2015
- SHMT2 (serine hydroxymethyltransferase 2): Y207
- SMARCA5 (SNF2 related chromatin remodeling ATPase 5): Y742
- SNRNP70 (small nuclear ribonucleoprotein U1 subunit 70): Y146
- SNRPB2 (small nuclear ribonucleoprotein polypeptide B2): Y10
- SPTAN1 (spectrin alpha, non-erythrocytic 1): Y2442
- SUGT1 (SGT1 assembly cochaperone of MIS12 kinetochore complex): Y245
- TJP1 (tight junction protein 1): Y986
- TXNRD1 (thioredoxin reductase 1): Y163
